Lobule II, granular layer
Mus musculus, Enrichr library Allen Brain Atlas

Set type: genes expressed above or below the brain average in a brain structure
Resource: http://www.brain-map.org/

Up-regulated or higher (301):
Tst, A2m, Kit, Itpripl2, Dnhd1, Slc20a2, Mos, Ceacam1, Cxcr1, Crip3, B3galnt2, Hepacam, Cep76, Ccdc78, Ddx3y, Ptger1, Dnali1, Cdh22, Lgi4, Abcd3, Casq2, Aff1, Itga3, Calhm2, Rnf19b,
Ccdc180, Lhpp, Nek11, Il16, Ak7, ZNF780B, Dll4, Dbi, Slc9a3, KIAA1377, Gpr180, Cd46, Chml, Mrpl9, Reln, Aqp4, Kdm2b, Lrrc18, Cxcl14, C2ORF81, Gria4, Polr3k, Stk36, Zdhhc14, Pepd,
Col18a1, Grm4, Pcsk6, Corin, Prex2, Ttll9, Coro2b, Rag2, Dcdc5, Cyth3, Grm1, Rassf9, Ffar2, Fgd3, Foxk2, Aph1b, Creg1, Tekt1, Myo7a, Pax6, Tmem204, Selenon, Slc25a18, Catsper1, Pcp2,
Prag1, Kif6, Opn3, Ttll8, Myorg, Ccl1, Snrk, Cbln3, Cyp20a1, Ebf2, Npas3, Acsbg1, Efhb, Pitpnm1, Tnfsf8, Foxa2, Or9a2, Rdh11, Homer3, Gjd4, Kcng2, Prkg1, Slc41a3, Mex3c, Card6,
Prpf38b, Kcnk1, Als2, En2, Pkp3, Slc9a5, Metrn, Slain2, Neurod1, Mapk15, Lrrc46, Hsd11b1, Exph5, Asph, Nwd1, Gdf10, Wdr38, Foxp4, Ptprz1, Fgf7, Gpr63, Slc16a9, Phc2, Styxl2, Gpr55,
Pdcl, Strn3, Hipk2, Icmt, Chd7, Zic1, Rarres2, C6ORF118, Eef1akmt1, Zkscan14, Heca, Slc22a4, Plxdc1, Ntn1, Slc4a4, Ccl11, Trpc3, Pex13, Rfx4, Lhx1, Pdp2, Taf9b, C3ORF58, Appl2, Uap1l1,
Enkur, Pigc, Wiz, Hunk, Mrgprg, Vim, S100a13, Ttll5, Ccdc28b, Acot2, Tjp2, Ttll10, Odf2, Snrnp200, Adgrg6, Bmp1, Fam107b, Gprc5c, Them4, Ptprr, Cep72, Dcaf6, Gng13, Armc2, Or10s1,
Spry3, Ttc12, Cep295nl, Heatr5a, Ptch1, Btg1, Fnip2, Tex261, Dnajc3, Hk2, Tmem47, Paqr6, Hopx, Psd2, Nrg3, Stk17b, Pcdha12, Itga8, Dap, Lcat, Cdh15, Syne1, Wdpcp, Spint1, Spag8,
Nat8b-ps, Atxn7l1, Gpr37l1, Pygl, Htr1b, Dusp10, Piwil4, Sec31b, Itgb1bp1, Slc35c1, Timp4, Lrrc43, C15ORF26, Kcnt1, LOC100507656, Chst8, Mpzl1, Hbegf, Pltp, Astn2, Tmem41a, Slc1a6, Ubxn10, Capsl, Ube2l3,
Wnt3, Dytn, Lfng, Rnh1, Nkain4, Crtam, Ptpn13, Fam117a, Fam78b, Erc1, Alpk2, Ttc16, Tm4sf1, Spag16, Wdr54, Etfa, Arap1, Lrp8, Ca9, Prdm16, Grin2c, Slc35d2, Tph2, C1ORF192, Mtus1,
ZNF799, Grid2, Pde5a, Atp2a3, Dlec1, C1ORF21, Lrrc23, Ttc21a, Chn2, Kitl, Ltbp2, Mpeg1, Mmp24, Fshr, B3gnt5, Bhlhe23, Zic2, C20ORF96, Ggct, Cbln1, Dck, Cdc42ep4, Arhgap5, Fem1c, S1pr1,
Lgr4, Dao, Csrp2, Arhgap31, Fam107a, Ablim1, Ccl28, Zbtb46, Nexn, Pcsk4, Lrig1, Cdhr4, Krt84, Hes3, Rtp2, Rhcg, Ptprm, Pcdhgc3, Crhr1, Tfcp2l1, Hif3a, Vwa3a, Nfkbil1, Cdc42bpa, Mis18bp1,
C2ORF54

Down-regulated or lower (300):
Abcd1, Aco1, Adam11, Adat1, Adck5, Add2, Akt1, Aldh1b1, Aldh3a1, Alg9, Amacr, Amotl1, Ankrd11, Ap2m1, Ap2s1, Ap4b1, Apc, Arhgap24, Arhgdia, Arhgef1, Arl5a, Arpc1a, Arpc5, Ascc2, Aspdh,
Asphd2, Atg16l2, Atl1, Atxn7l3b, Aurka, Bax, Bcl2l2, Bend5, Bhlha15, Bid, Bin1, Bpgm, Brd8, Bspry, Btrc, C10ORF35, C11ORF24, C14ORF39, C19ORF24, C1ORF123, C1ORF54, C5ORF30, Camta1, Carhsp1, Carm1,
Castor1, Cbr1, Ccdc136, Ccdc82, Ccnc, Ccs, Cd5, Cdk20, Cdk4, Cdk5, Clec4a2, Clta, Cntnap2, Cox6b1, Cox7a2, Crem, Crtac1, Cryz, Csk, Csnk1e, Csnk1g2, Ctnnbip1, Cwf19l1, Cxcl17, Dbnl,
Ddhd1, Ddi2, Dhcr7, Dnajc13, Dnajc21, Dnajc8, Dscam, Dus1l, Dusp26, Dync1h1, Ebp, Efhd2, Eif3a, Eif4ebp2, Eif4g2, Eipr1, Enah, Entpd1, Entpd7, Ep400, Erbb4, Erlin1, Evl, Ezh1, F10,
F2, Fam110a, Fam171b, Fam98c, Far1, Fbrs, Fbxo2, Fbxo32, Fgl1, Flywch1, Fscn2, Fuca2, G3bp2, Gabra3, Gabrb3, Gabrg3, Gal3st1, Galns, Gart, Get3, Gga2, Git1, Gkn1, Glis2, Gmfb,
Grhpr, Grin2b, Grpr, Gstm3, Hars2, Hdac5, Hes5, Hgfac, Hirip3, Hsd17b13, Htr2a, Imp3, Il18bp, Insyn2a, Jund, Kash5, Kif2c, Kifc1, Klhdc8a, Klhl21, Krcc1, L2hgdh, Lancl2, Lig1, Lingo1,
Lmo7, Lta4h, Mageb16, Map3k11, Mbd5, Mbl2, Mcee, Mfap2, Mgst1, Mllt11, Pfn2, Mrpl14, Msh2, Pip, Mtmr6, Myh11, Myh4, Myl6b, N4bp2l1, Naca, Nars2, Ndn, Ndufs6, Necab2, Nle1,
Nol12, Nol3, Nsfl1c, Nsun2, Nt5dc2, Nucb2, Nudt1, Nudt15, Nudt9, Nxnl1, Olah, Omg, Pacs1, Pafah1b2, Pak3, Pcdh10, Pcgf6, Pcyox1, Pde6a, Pdxp, Pex3, Pfdn1, Pfdn2, Pgm2, Phf23,
Phka2, Pip4p1, Pkn1, Plekha1, Pllp, Poc1a, Polr3f, Pou2f2, Ppfia3, Ppip5k2, Ppm1e, Prickle2, Prr5, Psma7, Ptges3, Rab27a, Rab27b, Rab9, Ralbp1, Rbck1, Rbm19, Rcc1, Reep5, Rexo2, Rfc4,
Rgs7, Rhob, Rimbp2, Rin2, Riok2, Ripply3, Rpl13a, Rpl35a, Rpl7a, Rps15, Rps28, Rsad1, Rtkn, Sart3, Sdhaf2, Sec61a2, Septin14, Sfxn2, Sgk2, Sh3bp1, Sh3bp5l, Sirt3, Skp1, Slc12a9, Slc1a1,
Slc22a17, Slc25a11, Slc25a12, Slc9a1, Slf1, Smurf1, Snapc1, Sorcs2, St7, Stmn4, Stxbp6, Sumo1, Swi5, Syn1, Tbc1d14, Tbcb, Tceal9, Tdrd3, Terf1, Thap4, Thbs3, Tipin, Tmem242, Tor1aip2, Trh,
Tsc22d1, Ttc3, Tuba1b, Tubb2a, Tyk2, Ube2o, Ube2v1, Ugp2, UGT1A3, Ulk3, Unc45a, Upp2, Usp37, Vill, Vps37c, Wdr12, Wdr47, Wdr91, Wsb1, Xpo7, Yipf4, Zfp366, Zfpl1, Zscan20, Zswim6
